Pathway: BIOCARTA_TNFR2_PATHWAY
Species: Rattus norvegicus
Database: MSigDB C2, Enrichment Map gene sets
Note: members projected from human orthologs

Genes (15):
Rela, Traf3, Chuk, Traf2, Nfkbia, Map3k1, Ripk1, Map3k14, Nfkb1, Ikbkb, Dusp1, Elp1, Ikbkg, Tank, Tnfrsf1b
